Disease: X-linked VACTERL association
Species: Danio rerio
Database: Alliance of Genome Resources disease annotations
Description: A VACTERL association that has material basis in mutation in the ZIC3 gene on chromosome Xq26.3 or the FANCB gene on chromosome Xp22.2.
Identifier: DOID:0111766
Synonyms: VACTERL/VATER Association with Hydrocephalus; VACTERL association with hydrocephaly; VACTERL association with hydrocephaly, X-linked; VACTERL ASSOCIATION, X-LINKED, WITH OR WITHOUT HYDROCEPHALUS; VACTERL-H; VACTERL-H, X-Linked
Parent terms: is a X-linked recessive disease; is a hydrocephalus; is a VACTERL association; is a Macrocephaly
Evidence codes: IEA electronic annotation

Associated genes (1):
- zic3 (zic family member 3 heterotaxy 1 (odd-paired homolog, Drosophila)): implicated via orthology, IEA based on ZIC3 (Hsa)
